Neuromuscular Oculoauditory Syndrome
Rattus norvegicus, Rat Genome Database disease ontology annotations

Identifier: DOID:9004696
Synonyms: neuromuscular disease and ocular or auditory anomalies with or without seizures; NMOAS
Parent terms: is a auditory system disease; is a neuromuscular disease; is a eye disease
Evidence codes: ISO sequence orthology

Genes annotated directly (2):
- Ccnd2 (cyclin D2): ISO from ClinVar PMID:25741868
- Dhx16 (DEAH-box helicase 16): ISO from OMIM; ISO from ClinVar PMID:25741868
